Organism: Mus musculus
Source: Mouse Genome Informatics, Mammalian Phenotype annotations of single-gene genotypes

Genes whose perturbation gives this phenotype (3):
- Mn1 (Mn1 proto-oncogene, transcriptional regulator): Mn1<tm1Ecz>/Mn1<+> PMID:15870292
- Trps1 (transcriptional repressor GATA binding 1): Trps1<tm1.1Shiv>/Trps1<tm1.1Shiv> PMID:31130868
- Vax1 (ventral anterior homeobox 1): Vax1<tm1Pgr>/Vax1<tm1Pgr> PMID:28771384

Phenotype: vomer bone hypoplasia
decrease in the number of normal cells in normal arrangement in the vomer bone, typically resulting in decreased size
Identifier: MP:0009900
Synonyms: hypoplastic vomer bone
Parent terms: is a small vomer bone; is a facial bone hypoplasia
